# regulation of establishment of cell polarity

Organism: Rattus norvegicus
Source: Gene Ontology annotations
Aspect: biological process
Evidence codes: IBA biological aspect of ancestor; IEA electronic annotation; ISO sequence orthology; ISS sequence or structural similarity

Any process that modulates the frequency, rate or extent of establishment of cell polarity.

Genes annotated directly (15):
- Rack1 (receptor for activated C kinase 1): involved in, ISS
- Plekhg3 (pleckstrin homology and RhoGEF domain containing G3): involved in, ISO
- Kank1 (KN motif and ankyrin repeat domains 1): involved in, ISO
- Kif20b (kinesin family member 20B): acts upstream of or within, ISO | involved in, IEA; ISO
- Rufy3 (RUN and FYVE domain containing 3): involved in, ISS; ISO
- Cyrib (CYFIP related Rac1 interactor B): involved in, ISO
- Shtn1 (shootin 1): acts upstream of or within, ISO | involved in, ISS; ISO
- Arfgef1 (ARF guanine nucleotide exchange factor 1): involved in, ISS; IEA; ISO
- Wdpcp (WD repeat containing planar cell polarity effector): acts upstream of or within, ISO
- Krit1 (KRIT1, ankyrin repeat containing): involved in, IBA; IEA; ISO
- Rictor (RPTOR independent companion of MTOR, complex 2): acts upstream of or within, ISO
- Gata3 (GATA binding protein 3): acts upstream of or within, ISO
- Cdh5 (cadherin 5): involved in, IEA; ISO
- Rap1b (RAP1B, member of RAS oncogene family): involved in, ISS; ISO
- Ripor2 (RHO family interacting cell polarization regulator 2): involved in, ISS; ISO

Further genes annotated to more specific terms (6):
- Flot2 (flotillin 2)
- Abl2 (ABL proto-oncogene 2, non-receptor tyrosine kinase)
- Gsn (gelsolin)
- Abl1 (ABL proto-oncogene 1, non-receptor tyrosine kinase)
- Cfl1 (cofilin 1)
- Dock8 (dedicator of cytokinesis 8)

Identifier: GO:2000114
Synonyms: regulation of cell polarization
Parent terms: is a regulation of establishment or maintenance of cell polarity
Regulates: regulates establishment of cell polarity
Child terms with annotated genes: regulation of establishment of T cell polarity (6); regulation of establishment of cell polarity regulating cell shape (1)
